Gene list: PMC6858782-12864 2019 6240 MOESM6 ESM.xlsx-P5 P0 DE up-Gene Name
Species: Homo sapiens
Database: Enrichr library Rummagene signatures
Study: PMC6858782
Set type: gene sets mined from supplementary tables of open-access papers
Resource: https://rummagene.com/

Labelled up (51):
ACP5, ADIPOQ, AHSP, AIPL1, ALAS2, APOA4, ATP2B1, BLVRB, CAMK2B, CCL25, CD3D, CD3E, CD74, CD8A, CIDEA, COL9A2, CRYBA1, CRYBA4, CRYBB1, CRYBB2, CST6, CTSS, DUOXA2, EPB42, EPHB6,
EPS8, ERFE, FECH, FGF4, GAST, GPSM3, HEXA, HMBS, IL17RC, KLF1, LCK, MAP4K3, MMAB, MMP9, PDGFRB, PIGR, PLA2G4E, PPOX, PTK6, SLC9A4, SRD5A3, SST, SYT1, SYTL1, UROS,
VRK3
